Organism: Homo sapiens
Source: Human Phenotype Ontology gene annotations

Genes with this phenotype in their diseases (23):
- TERC (telomerase RNA component): dyskeratosis congenita, autosomal dominant 1 (OMIM:127550)
- RSPO1 (R-spondin 1): Palmoplantar keratoderma-XX sex reversal-predisposition to squamous cell carcinoma syndrome (ORPHA:85112, very frequent)
- ERCC5 (ERCC excision repair 5, endonuclease): Xeroderma pigmentosum-Cockayne syndrome complex (ORPHA:220295, frequent)
- TINF2 (TERF1 interacting nuclear factor 2): dyskeratosis congenita, autosomal dominant 1 (OMIM:127550)
- TYR (tyrosinase): Oculocutaneous albinism type 1A (ORPHA:79431, occasional); Oculocutaneous albinism type 1B (ORPHA:79434, occasional)
- KRT14 (keratin 14): Autosomal dominant generalized epidermolysis bullosa simplex, severe form (ORPHA:79396, very rare)
- NAF1 (nuclear assembly factor 1 ribonucleoprotein): pulmonary fibrosis and/or bone marrow failure syndrome, telomere-related, 7 (OMIM:620365, 1/5)
- TMC8 (transmembrane channel like 8): epidermodysplasia verruciformis, susceptibility to, 2 (OMIM:618231, 1/4)
- TERT (telomerase reverse transcriptase): dyskeratosis congenita, autosomal dominant 1 (OMIM:127550)
- ERCC4 (ERCC excision repair 4, endonuclease catalytic subunit): Xeroderma pigmentosum-Cockayne syndrome complex (ORPHA:220295, frequent)
- LMNA (lamin A/C): LMNA-related cardiocutaneous progeria syndrome (ORPHA:363618, very frequent)
- KRT5 (keratin 5): Autosomal dominant generalized epidermolysis bullosa simplex, severe form (ORPHA:79396, very rare)
- TYMS (thymidylate synthetase): digenic dyskeratosis congenita (OMIM:620040, 1/10)
- OCA2 (OCA2 melanosomal transmembrane protein): Oculocutaneous albinism type 2 (ORPHA:79432, occasional)
- STAT4 (signal transducer and activator of transcription 4): disabling pansclerotic morphea of childhood (OMIM:620443, 1/4)
- XPC (XPC complex subunit, DNA damage recognition and repair factor): xeroderma pigmentosum group C (OMIM:278720, 3/4)
- MC1R (melanocortin 1 receptor): Oculocutaneous albinism type 2 (ORPHA:79432, occasional)
- DDB2 (damage specific DNA binding protein 2): xeroderma pigmentosum group E (OMIM:278740)
- ERCC2 (ERCC excision repair 2, TFIIH core complex helicase subunit): Xeroderma pigmentosum-Cockayne syndrome complex (ORPHA:220295, frequent)
- SMARCAD1 (SNF2 related chromatin remodeling ATPase with DExD box 1): palmoplantar keratoderma-sclerodactyly syndrome (OMIM:181600, 15%)
- IL7 (interleukin 7): immunodeficiency 130 with HPV-related verrucosis (OMIM:618309, 1/3)
- ERCC3 (ERCC excision repair 3, TFIIH core complex helicase subunit): xeroderma pigmentosum group B (OMIM:610651); Xeroderma pigmentosum-Cockayne syndrome complex (ORPHA:220295, frequent)
- XPA (XPA, DNA damage recognition and repair factor): xeroderma pigmentosum group A (OMIM:278700, 1/1)

Phenotype: Squamous cell carcinoma of the skin
Squamous cell carcinoma of the skin is a malignant tumor of squamous epithelium.
Identifier: HP:0006739
Synonyms: Squamous skin carcinoma
Parent terms: is a Squamous cell carcinoma
